Organism: Homo sapiens
Source: Enrichr library Rare Diseases GeneRIF ARCHS4 Predictions
Set type: genes associated with a disease
Resource: https://www.ncbi.nlm.nih.gov/gene/about-generif

Genes (200):
PCDH1, AC007325.2, PTPRF, CHERP, SERPINH1, SDCBP2, MYH14, TRIM71, HNRNPK, ITM2C, RCC2, PPP5C, BSG, SELENON, TEAD2, NFE2L1, LIN28A, PCGF2, GUCY2C, FAM234A, CYP2S1, LLGL1, CD24, AIF1L, HACL2,
OBSL1, CDX1, LGALS4, CDH17, CARM1, RCOR2, CNOT12, NOTCH3, TAF6, LZTS2, AP3D1, CTB-50L17.10, MLF2, MYO1A, TMEM54, PODXL, GOLM1, ZSCAN10, TMEM94, PRR15L, NEO1, CLCA1, BCAR1, MFGE8, MISP,
VANGL2, KHDRBS1, PRXL2B, SLC25A6, SPINT1, CASKIN2, UNG, MEGF8, DGCR2, ARHGEF16, MED24, FGFBP3, CDC42EP4, HEPH, ICMT, MTA1, ARVCF, HSD11B2, NR2F6, ZNF219, BTBD2, SMARCD1, EPS8L3, ADCY6, HNRNPAB,
CHTF18, HES3, ABL1, LMNB2, MOGAT2, LRRN1, NEURL1B, NELFB, CLDN7, LARGE2, PIK3R2, TRIM28, INTS1, CDC42BPB, MDK, ENTPD8, MLEC, SMARCA4, NLGN2, PHGR1, GIPC1, GRB7, PTK7, PKDCC, TBCD,
TCF3, DHRS11, MGAT4B, SLC39A1, NACC1, REPIN1, PRSS8, CAPN5, GANAB, GPC4, PTBP1, VRTN, ATN1, MMP15, VCP, IGFBP2, ADGRB1, CLRN3, POU5F1, KRT20, LRIG1, FADS2, ZBTB12, SALL2, TMEM129,
PRMT1, OBP2A, MAST2, EPHB4, EPCAM, SIX5, TRAF7, GPA33, ACADS, TTYH3, SREBF2, FBN3, ZNF358, GNA11, FAM3D, PLCB3, KHSRP, SEPHS1, CDC42EP5, DAB2IP, TFF3, PLEKHG6, CDK16, PGAP3, FZD7,
PHGDH, LIG1, RGMA, FUS, RALY, PTPA, CGN, EHMT2, ZNF768, LANCL2, CDHR5, LSR, NHSL3, CLDN6, YBX2, HNRNPM, SMO, FBXL19, PTPRU, AMN, MARCKSL1, FUT3, STRN4, NHERF4, TJP3,
DBN1, SLC9A3, PFKL, UBA1, USP5, ZC3H7B, SCRIB, PARP1, ILF3, CBX2, PTPRS, AGPAT2, ST14, PSMD3, PTMS, TRAF4, HNRNPUL1, WDR6, AOC1, SEMA6A, TBC1D16, DAG1, SALL1, DDR1, ADAMTS7

Set: Sinonasal undifferentiated carcinoma
